Compounds and their targets, Probes & Drugs
Organism: Homo sapiens

PD217227: MAOA (biochemical pActivity 6.23); MAOB (biochemical pActivity 5.1)
PD218525: MAOA (biochemical pActivity 6.26); MAOB (biochemical pActivity 7.22); KDM1A (cellular pActivity 4.42)
PD138864: MAOA (biochemical pActivity 6.28); MAOB (biochemical pActivity 6.22); KDM1A (covalent; biochemical pActivity 6.45)
(6-methylthio-2-naphthyl)isopropylamine: MAOA (biochemical pActivity 6.3)
WAY-389248: MAOA (biochemical pActivity 6.3); ALDH1A1 (biochemical pActivity 4.75)
PD182939: MAOA (biochemical pActivity 6.37)
(E)-5-Styrylisatin: MAOA (biochemical pActivity 6.37; cellular pActivity 6.92); MAOB (biochemical pActivity 7.28; cellular pActivity 8.23)
PD187189: MAOA (biochemical pActivity 6.38)
N-phenyl-1H-pyrrole-2-carboxamide: MAOA (biochemical pActivity 6.4)
PD181960: MAOA (biochemical pActivity 6.4); MAOB (biochemical pActivity 5.41)
N-(benzyl),N-(pyrrol-2-ylmethyl)amine: MAOA (biochemical pActivity 6.46); MAOB (biochemical pActivity 5.14)
PD178957: MAOA (biochemical pActivity 6.5)
PD183223: MAOA (biochemical pActivity 6.5); MAOB (biochemical pActivity 6.62)
N-Dibenzofuran-3-yl-acetamide: MAOA (biochemical pActivity 6.52)
PHENOXATHIINE: MAOA (biochemical pActivity 6.52)
PD187026: MAOA (biochemical pActivity 6.52); MAOB (biochemical pActivity 6.21)
PD217353: MAOA (biochemical pActivity 6.58)
N-benzyl-1H-pyrrole-2-carboxamide: MAOA (biochemical pActivity 6.6)
PD217868: MAOA (biochemical pActivity 6.6); MAOB (biochemical pActivity 6.3)
PD216893: MAOA (biochemical pActivity 6.62); DRD2 (cellular pActivity 4.62)
PD138885: MAOA (biochemical pActivity 6.63); MAOB (biochemical pActivity 5.26); KDM1A (covalent; biochemical pActivity 6.23)
PD183066: MAOA (biochemical pActivity 6.63); MAOB (biochemical pActivity 6.78)
N-propargyl-1H-pyrrole-2-carboxamide: MAOA (biochemical pActivity 6.64); MAOB (biochemical pActivity 4.15)
PD178987: MAOA (biochemical pActivity 6.68)
PD178116: MAOA (biochemical pActivity 6.7); MAOB (biochemical pActivity 6.64)
PD180923: MAOA (biochemical pActivity 6.7); MAOB (biochemical pActivity 6.7); ALDH2 (biochemical pActivity 7.1)
PD217430: MAOA (biochemical pActivity 6.75)
PD182884: MAOA (biochemical pActivity 6.75); MAOB (biochemical pActivity 4.47)
(6-Methoxy-2-naphthyl)-2-aminopropane: MAOA (biochemical pActivity 6.75); MAOB (biochemical pActivity 4.79)
PD138872: MAOA (biochemical pActivity 6.77); KDM1A (covalent; biochemical pActivity 5.76); MAOB (biochemical pActivity 8.0)
N-Phenethyl-1H-indole-2-carboxamide: MAOA (biochemical pActivity 6.77); MAOB (biochemical pActivity 6.72)
PD178359: MAOA (biochemical pActivity 6.88)
PD134437: MAOA (biochemical pActivity 6.88); MAOB (biochemical pActivity 7.89)
PD179020: MAOA (biochemical pActivity 6.89)
PD182448: MAOA (biochemical pActivity 7.0); MAOB (biochemical pActivity 4.35)
PD217079: MAOA (biochemical pActivity 7.0); MAOB (biochemical pActivity 4.4)
PD178358: MAOA (biochemical pActivity 7.0); SLC6A4 (cellular pActivity 4.74)
PD183245: MAOA (biochemical pActivity 7.06); MAOB (biochemical pActivity 5.66)
PD138867: MAOA (biochemical pActivity 7.08); KDM1A (covalent; biochemical pActivity 6.79); MAOB (biochemical pActivity 4.98)
PD182447: MAOA (biochemical pActivity 7.08); MAOB (biochemical pActivity 4.32)
